Toxoplasmosis, Cerebral
Homo sapiens, Harmonizome dataset DisGeNET Gene-Disease Associations

Link: https://www.disgenet.org/browser/0/1/0/C0085315
Set type: disease
Association: gene-disease associations curated from genetic association studies
Measurement: genetic association by data aggregation from genome-wide association and other genetic association studies

Genes (20):
ALB, CD40, CD40LG, GFAP, GPAT3, HLA-DQB1, HLA-DRB1, IL6, IL6ST, LRPPRC, P2RX1, P2RX2, P2RX3, P2RX4, P2RX5, P2RX6, P2RX7, P2RY1, P2RY2, RBM45
